# Myocardial Infarction

Organism: Mus musculus
Source: miEAA, miRWalk Diseases mature

microRNAs (3):
- mmu-miR-126a-3p
- mmu-miR-494-3p
- mmu-miR-21a-5p
